Structure: posterior thalamic group
Species: Mus musculus
Database: Alliance of Genome Resources curated wild-type expression
Identifier: EMAPA:35697
Parent terms: part of dorsal thalamus
Child terms with annotated genes: posterior thalamic nucleus (27)
Aspect: anatomical structure

Genes expressed here (10):
- Prmt8 (protein arginine N-methyltransferase 8): (TS28, RNA in situ) PMID:17512914
- Gzmk (granzyme K): (TS28, RNA in situ) PMID:10407175
- Tenm3 (teneurin transmembrane protein 3): (TS27, RNA in situ) PMID:16919471
- Cntn5 (contactin 5): (TS28, RNA in situ) PMID:28346043; (TS28, immunohistochemistry) PMID:28346043
- Tenm1 (teneurin transmembrane protein 1): (TS27, RNA in situ) PMID:16919471
- Htr1f (5-hydroxytryptamine (serotonin) receptor 1F): (TS27, RNA in situ) PMID:16824687
- Htr1d (5-hydroxytryptamine (serotonin) receptor 1D): (TS27, RNA in situ) PMID:16824687
- Tenm4 (teneurin transmembrane protein 4): (TS27, RNA in situ) PMID:16919471
- Tenm2 (teneurin transmembrane protein 2): (TS27, RNA in situ) PMID:16919471
- Htr1a (5-hydroxytryptamine (serotonin) receptor 1A): (TS24, RNA in situ) PMID:16824687; (TS27, RNA in situ) PMID:16824687

Further genes annotated to more specific terms (27):
- Adcy1 (adenylate cyclase 1)
- Adcy8 (adenylate cyclase 8)
- Alcam (activated leukocyte cell adhesion molecule)
- Asic2 (acid-sensing ion channel 2)
- Calb1 (calbindin 1)
- Camk1 (calcium/calmodulin-dependent protein kinase I)
- Cygb (cytoglobin)
- Efna5 (ephrin A5)
- Epha4 (Eph receptor A4)
- Epha5 (Eph receptor A5)
- Epha7 (Eph receptor A7)
- Fam3c (FAM3 metabolism regulating signaling molecule C)
- Foxp2 (forkhead box P2)
- Grik1 (glutamate receptor, ionotropic, kainate 1)
- Grik2 (glutamate receptor, ionotropic, kainate 2 (beta 2))
- Grin3a (glutamate receptor ionotropic, NMDA3A)
- Grm8 (glutamate receptor, metabotropic 8)
- Jph3 (junctophilin 3)
- Lsamp (limbic system-associated membrane protein)
- Ntn4 (netrin 4)
- Pcsk2 (proprotein convertase subtilisin/kexin type 2)
- Prkcd (protein kinase C, delta)
- Robo1 (roundabout guidance receptor 1)
- Rora (RAR-related orphan receptor alpha)
- Slc30a3 (solute carrier family 30 (zinc transporter), member 3)
- Slitrk6 (SLIT and NTRK-like family, member 6)
- Uri1 (URI1, prefoldin-like chaperone)
